Organism: Mus musculus
Source: DoRothEA, low-confidence levels D and E
Confidence scale: A (highest, curated) to E (lowest, predicted from motifs or co-expression)

Confidence E, negative mode of regulation (1):
- Igfbp6 (insulin-like growth factor binding protein 6)

Confidence E, positive mode of regulation (1404):
Fbxo5, Fam135a, Cdr2, Rtl8c, R3hdml, Iqcf1, Plxnd1, Mei1, Pip4p2, Eno2, Armcx1, Ext2, Nxnl2, Ccdc171, Itgb5, Slc45a1, Bean1, Spef2, Adra2b, Stac, Osmr, Rbms3, Fgd1, Cnih1, Cpxm2,
Ccnd1, Lhfp, Homer3, Traf5, Lrrc2, Zic4, Pcdhb15, Smtn, Cfi, Cdh17, Zkscan3, Dzip1, Scarf2, Cct5, Ncam1, Slc22a17, Pnma8b, Zranb1, Il1r2, Czib, Pear1, Cfap61, Zfp953, Sdc1, Zfp334,
Or52r1b, Ccdc80, Rbpj, Atp2a2, Pdzd4, Ebf2, Emp2, Akr1d1, Uty, Tmem51, Cds2, Klc1, Selenot, Glra3, Dbndd2, Ebf1, Donson, Lims2, Agpat4, Slc11a1, Npepl1, Znhit2, Col5a1, Samd4, Jchain,
Pgf, Bsph1, Tie1, Tmem44, Odf1, Kif13a, Mrgprf, Lztfl1, Gigyf2, Igfbp7, Pgr, Ctif, Sspn, Arpc3, Supt20, Vgll2, Emx2, Fras1, Itpkb, Cp, Shc1, Lcp1, Casp8, Akr1b1, Sox15,
Nme4, Acaca, Ube2j1, Trpm1, Golga1, Adcyap1r1, Ankrd29, Krtap4-6, Ppp1r12c, Parp6, Fabp1, Cry1, Fn3k, Olfml2a, Stat4, Lama3, Sema3b, Nxn, Krt33b, Gypc, Grm7, Jam2, Lzts2, Cd34, Rtn4,
Gpr173, Fbln2, St3gal3, Myh9, Zfp853, Akap13, Ccdc81, Aspa, Mid1, Papln, Lgals1, Plcd4, Lcat, Cilk1, Fgd5, Kat7, Hemk2, Jhy, Bcam, Or6b3, Slc16a7, Pkd1, Zfp39, Pnpla2, Dclk2,
Dnah1, Cabin1, Akna, Osbpl5, Sdk1, Gjc2, Maoa, Krtap4-9, Shf, Abca9, Gnai1, Nsdhl, Atp1b2, Ntmt1, Ifrd1, Arhgap10, Cd86, B4galnt1, Tnfsf9, Atp8b2, Prmt8, Insyn2b, Tpcn2, Arhgap17, Aass,
Cs, Hepacam, Kcnmb4, Mcm5, Pdlim3, Ankdd1a, Svbp, Rasl12, Maob, Tlr3, Pde5a, Adamtsl1, Cavin1, Poln, Stk32a, Crygn, Msgn1, Wtip, Lect2, Scube3, Ccdc88a, Bzw1, Entrep1, Mov10l1, Evc,
Dipk1b, Tlk2, Dnah2, Radil, Hc, Dcakd, Kank1, Selenow, Mlip, Scnn1g, Tcf7l2, Rora, St6galnac3, Pdlim2, Zbtb4, Cnrip1, Qtrt2, Igf2, Padi1, Cyth3, Rabepk, Abcb9, Mcrip1, Sdc2, Lix1l,
Adgrv1, Ankrd13d, Rftn1, Glis2, Mfap2, Fgfr1, Trim33, Prss36, Tns2, Cntnap3, Rhobtb2, Pcgf2, Islr, Smad6, Rgs6, Dmwd, Smc6, Rassf8, Serpinb6e, Tdrp, Cage1, Gnai2, Dpysl3, Mylk4, Mcm2,
Srgap2, Pcdhb18, Zbtb47, Acap3, Pkp4, Csmd2, Rusc1, Gtf2ird2, Psen1, Aagab, Letmd1, Chst14, St8sia4, Rab5c, Krt80, Tmem33, Hspa12a, Meox2, Kirrel1, Nod2, Prrt2, Tead2, Klhl29, Ccdc102a, Anks1,
Zswim6, Mpdz, Ntf3, Arhgef6, Clspn, Nt5m, Robo3, Sftpc, Cspg4, Usp32, Csnk2b, Ghrh, Dyrk1a, Popdc2, Zfp763, Kcnj13, Tnfrsf14, Tmie, Vim, Serpinb6a, Il17d, Tle3, Rhoj, Dcdc2c, Tcf21,
Zcchc14, Rbfox3, Jam3, Hycc2, Gnrhr, Gpbp1l1, Hsd17b4, Rnase13, Tnrc6c, Map7d3, Sting1, Ttc28, Isyna1, Hps1, Adck1, Mmp14, Trpc5, Rtl5, Rerg, Tcf15, Angptl2, Gpr161, Abi3bp, Hand1, Cept1,
Mgp, Hnf4a, Pacs1, Nyx, Nrn1, Fads3, BC034090, Stard3, Mapk3, Mex3b, Dact3, Spaca6, Scrn3, Xkr7, Sfxn3, Sclt1, Cerk, Snta1, S100a3, Pctp, Nacad, Csnk1a1, Zfp738, Cacna1a, Vdac3,
Tigd5, Prrx1, Rnf216, Cd40, Rras, Poc1b, Cntfr, Atp4b, Klhdc10, Rpgrip1l, Or9q1, Zfp423, Sgpp2, Ncs1, Slc25a31, Prl, Nmur1, Glipr2, Slc26a5, Ptprs, Serpinb6d, Rgma, Tas2r126, Pdlim7, Agpat3,
Mab21l4, Zfp202, Arl3, Fam111a, Nfatc1, Aqp1, Flna, Or10h28, Mrps16, Dennd2a, Galnt16, Pdpr, Triml2, Sv2a, Ppif, Slc25a28, Tfeb, Fes, Caprin2, Myl9, Col6a1, Clec14a, Zcchc24, Zswim1, Vipr2,
Cacna1e, Npas4, Zmat1, Tnni3k, Cldn5, Fam149a, Pigr, Arhgef25, Tial1, Ikzf4, Scnm1, Mpdu1, Il17a, Galt, Dzip1l, Hmcn1, Sema4c, Msrb3, C1qtnf4, Sucla2, 1110065P20Rik, Krt33a, Slc41a2, Hipk4, Cbx7,
Tubg2, Dipk2b, Il11ra1, Efs, Yif1b, Eif4g3, Sla2, Foxo6, Pcdhga3, P3h1, Atp6v0a4, Gspt1, Ism2, Plpp7, Wdr64, Iffo1, Cep164, Plppr2, Ovgp1, Zmynd11, Sec23b, Lgi4, Mars2, Ulk4, Tex26,
Rarg, Serpinb6b, Pcif1, Pgrmc1, Bcl9, Pmp22, Timp2, Cubn, Dok3, Tkt, Lrrc4b, Myef2, Praf2, Sirt2, Cep131, Smarcd3, Mxra8, Rhobtb3, Slc6a16, Afap1, Phtf1, Phospho1, Mcc, Gabbr1, Timp4,
Hsd11b1, Fcer2a, Gsn, Ldb3, Rusc2, Plaat5, Tnrc6b, Secisbp2l, Shoc1, Pinlyp, Fgl2, Ssh3, Yrdc, Ski, Usp11, Phf1, Emp3, Slit2, Ccdc172, Pip5k1c, Clip3, Itsn2, Zfp703, Rimklb, Diaph1,
Fgf2, Cox7a1, Eif4ebp3, Boc, Gli3, Tspan18, Fpr-rs3, Selenbp1, Abi2, Crtc3, Bclaf3, Gabrd, Efemp1, Cdh12, Idnk, Csrp1, Efemp2, Dlgap4, Dennd2b, Nfasc, Pth1r, Tspan33, Cdh1, Efcc1, Nova1,
Fam110b, Prrt1, Stxbp1, Ncoa5, Ankrd35, Rab27b, Pcdh9, Sybu, Pxdc1, Arap3, C1rb, Mroh7, Cxcl10, Mug1, Map3k12, Plekhg2, Mitf, Prx, Srprb, Habp4, Psat1, Adissp, Pml, Map7d1, Vegfb,
Septin5, Cand2, Cuedc2, Dpep2, Adamts10, Arhgef4, Nagpa, A830018L16Rik, Chst2, Atp8a2, Cdc42bpg, Cwc15, Med1, Fstl4, Lap3, Itgb1bp1, Fpr-rs4, Ttll3, Nme1, Arl2, Prr15l, Fbxo17, Syne2, Prdm16, Grwd1,
Fpr-rs7, Zcchc18, Cnnm1, Alkbh8, Klhl13, Bak1, Ccr10, Add3, Cys1, Negr1, Trpc1, Ncald, Akt2, Sgce, Fut1, Micu2, Cyb5r3, Tiam2, 2900026A02Rik, Tomm22, Egfl7, Or52r1, Habp2, Glp2r, Fitm2,
Glb1l3, Cpe, Mtss2, Chn1, Hdac5, Cd81, Col8a1, Sergef, Cog5, Slc39a13, Arsk, Layn, Agap3, Psapl1, Krtap1-5, Tmem8b, Eif3b, Gabrb2, Rbm41, Sncg, Asap1, Exosc10, Frzb, Tshz3, Fat1,
Myo9b, Lrch2, Ly6g5b, Itm2c, Prkar1b, F2, Maf, Sorbs3, Myo5b, Ccnb3, Mrc2, Frrs1l, Sinhcaf, Ankrd13b, Crip2, Nedd4l, Mucl3, Rab34, Aimp2, Reck, Fez1, Slc29a4, Gca, Dysf, Arhgap23,
Gng3, Cfhr1, Fah, Numbl, Herc4, Ptgis, Rarres2, Phldb2, Pde9a, Vat1, Dok1, Fhad1, Or52r1c, Krt5, Thop1, Plac9, Hspd1, Or4b1, Stimate, Pdgfb, Atn1, Rasgrp3, Hspb6, Or6b2b, Tfe3,
Tmem139, Glt8d2, Or2ak6, Ermap, Or6c74, Thbs4, Prelp, Mill1, Fxyd6, Rgs12, AI597479, Lingo1, Otud7b, Birc3, Krtap4-8, C1ra, Axl, Sema3c, Evc2, Ndfip2, Mgat4a, Camk2n1, Gas6, Ubr4, Lamb2,
Kif14, Tspan15, Clcn3, Psd3, Tagln, Pcdha11, Lama4, Maf1, Tomm40l, Mospd1, Ntrk2, Nhlh2, Speg, Dtx3, Megf10, Tgfb1, Flt3l, Selenbp2, Pkig, Ca5a, Kmt2e, Tmem47, Adcy2, Csmd1, Cul4b,
Ids, Fndc11, Lpp, Uaca, Ier5l, Inppl1, Gon4l, Gpm6b, Bmerb1, Fam13a, Zfy1, Rnf146, Parvb, Nab2, Ppil6, Gprasp1, Clk3, Smad7, Dlg1, Tbxa2r, Arhgef40, Tcf3, Kcnq4, C1qtnf2, Nxpe3,
Ssc5d, Cntrob, Camkk2, Hspa12b, Kif7, Aoc3, Itga7, Tac1, Smim9, Sorcs1, Capn2, Rbms2, Zng1, Gucy1b1, Trim3, Lama5, Pcbp4, Cavin3, Ltbp4, Atp2b1, Col16a1, Ccdc120, Pard3, Nucb1, Pcbp3,
Ttyh1, Palm, Sil1, Atp6v0c, Slc16a5, Lrp3, Fbln5, Pygm, Mcam, Fndc5, Syt11, Crtc2, Pbx3, Fgf18, Nt5c3b, Nlgn2, Zfp236, Lrrn4cl, Agr2, Rnls, Lmx1b, Cfap68, Arhgap11a, Gsto1, Nfia,
Itga1, Tspan9, Pvrig, Pde4a, Rab26, Col25a1, Vwc2, Prex2, Epb41l3, Pagr1a, Rcn3, Setd2, Dgkh, Il1rl2, Chp1, Hspg2, Cldn1, Spata46, Jcad, Trmt10c, Slc24a1, Clstn3, Rasa4, Or5h26, Tinagl1,
Slc61a1, Or51s1, Galnt4, Gxylt1, Htr4, Naaladl1, Nt5c2, Mrps6, Plscr4, D7Ertd443e, Spmap2, Lrrd1, Nlgn1, Rmp64, Adgra2, Fmn2, Dlc1, AW554918, Acsm5, Ankrd6, Fbxl7, Or5h25, Sgsm2, Adamtsl3, Rtl9,
Ttyh2, Gpsm1, Or5h18, Cog1, Arhgap6, Tmem200b, Abcg5, Nrbp2, Plekhm3, Pde1a, Arhgap36, Large1, Nrg1, Zfy2, Kcnh1, Hdlbp, Nqo2, Camta1, Ccdc69, Axin2, Asb13, Slc35f1, Calhm2, Prph, Pls3,
Foxf2, Snrk, Lhx4, Hhipl1, Apbb1, Klhl30, Ttbk2, Podn, Dapk3, Tgfbr3, 6430571L13Rik, Hic1, Nid2, Cenpn, Gpr155, Cnr1, Cops8, Lrmda, Exoc6, Kif3c, Ikzf3, Gramd4, Il11ra2, Kcnn3, Ankrd28,
Mob2, Ddb1, Sis, Adarb1, Phldb1, Raet1e, Fhl1, Tmem255b, Pnpo, Cx3cl1, Pced1b, Atp1b4, Rem1, Fyn, Gna12, Lrrc4c, Lrp1, Clk4, Cuedc1, Magi3, Dnah11, Rufy1, Mageb18, Hoxb2, Oaz2,
Mmp20, Peli3, Daam1, Sh3bp1, Cpeb4, Uchl4, Csl, Antxr2, Ppp1r3g, Ahdc1, Rpl34, Map3k3, Tmem240, Prlr, Pop1, Grik5, Rilpl1, Raet1d, Atp2b4, Ttc7b, Kazn, Ltbp3, Fkbp9, Cygb, Nrsn2,
Ssbp2, Suclg2, Dbn1, Foxp4, Mras, Rbm47, Cers6, Ddit4l, BC016579, Twist2, Arhgef2, Dvl3, Sp5, Col6a2, Rbm38, Hspa4, Ahcy, Hoxd3, Mef2b, Shisa4, Cirsr, Tspan4, Cacna1c, Ngf, Paics,
Cep112, Rbpms2, Tusc3, Slc1a7, Lipm, Dscaml1, Qpct, Tub, Arvcf, Txndc17, Tulp3, Zcchc12, Ddah2, Maged2, Brf2, Cass4, Or4b1b, Lrrc75b, Gpx8, Ing3, Gdpd5, Triobp, Gli2, Hmg20b, Stx2,
Zfp358, Stk25, Spag17, Brsk1, Antxr1, Wscd2, Plcz1, Cldn8, Rbpms, Hlx, Eps8l3, Mug2, Rhoq, Etl4, Gabrr2, Ppm1m, D630003M21Rik, Slc15a1, Ebf4, Srgap3, Or5h17, Inafm1, Irag1, Igdcc4, Usp53,
Fpgt, Xab2, Sptbn4, Fam229b, Loxl4, Nckap5l, Scube2, Cnot11, Rasa3, Aqp6, Naa16, Syne1, Serpinb6c, Or5h22, Lmf2, Srp54a, Pdzrn3, Meis3, Unc80, Hbs1l, Serpinb12, Lrch1, Gpank1, Rassf6, Cbl,
Cyp27a1, Ccl3, Reep2, Mctp2, Phactr1, Cybrd1, Epcam, Pla2g2c, Lypla1, Rc3h2, Or4b1d, Mlph, Cdh5, Arhgef17, Ar, Sun1, Myrip, Btn2a2, Chrnb4, Cdr2l, Tnfrsf21, Cd36, Sh3bgrl, Iqsec1, Acox2,
Ccl24, Dgkd, Nbea, Eddm3b, Mical1, Tbkbp1, Fcgrt, Zfpm2, Ubxn10, Trub2, Cpeb1, Elavl2, Mynn, Tro, Mpp2, Ccdc3, Or4b13, Arhgef10, 2510009E07Rik, Fcrl5, Akt3, Cic, Mill2, Gphb5, Zdhhc1,
Insyn1, Adamts7, Samd3, Bag2, Sfxn2, Prmt2, Epdr1, Syde1, Or5h19, Gask1a, Tbx2, Kank2, Gtf3c6, Col6a5, Greb1, Kcnk1, Ranbp3, Gucy1a1, Lhpp, Wfdc11, Gnaz, Inf2, Lgr6, Npas2, Cdk9,
Map6, Arhgap32, Hoxa10, Plcg1, Cnot7, Sema4g, Ssr2, Mep1b, Rab3il1, Piwil2, Nkx3-2, Cpped1, Egflam, Wdr12, Ckmt1, Ptch2, Gucy2c, Vegfd, Hcfc1r1, Ptk2, 4933402J07Rik, Srp54b, Swi5, Rnf130, Pdlim4,
Loxl2, Gpr15lg, 1700034J05Rik, Otof, Mc1r, 2310022B05Rik, Pacc1, Kif17, Zfp457, Iscu, Kcnip3, Casq2, Or2ak7, P3h3, Cdh23, Or6b2, Snn, Dctn1, Pkn1, Hephl1, Runx1t1, Adcy5, Ripor1, Fam120a, Pcsk5,
Tcf7, Nsf, Emilin1, Sod3, Tsga10, Kcnma1, Pet100, Tatdn3, Slc16a1, Tnfsf12, Dennd3, Adam33, Caskin2, Piezo1, Dchs1, Zmym2, Cfap74, Nck2, Zscan20, Dnajc18, Eya2, Grik3, Chac2, Fkbp8, Or4b12,
Igsf23, G6pc2, Kcnip1, Fam219a, Kdm1b, Fxyd1, Topbp1, Rasal2, Msln, Abcc5, Masp2, Tmed6, Npas3, Rcan3, Ctnnal1, Dmpk, Nlgn3, Golga3, Klhdc8b, Crygs, Ambra1, Wdr59, Dpysl2, Zfp704, Uchl3,
Pmfbp1, Itih2, Coro2b, Nt5dc1, Stard13, Nkd1, Tomm7, Prr32, Grk5, Steap2, Tgfb1i1, Nxph3, Tle2, Arg2, Zkscan4, Cep126, C1qa, Tmem231, Pkd2, Scp2d1, Hsp90aa1, Bclaf1, Nrm, Hydin, Slc15a3,
Hax1, Gnal, Zbtb46, Nrp2, Dlg4, Plpp1, Fra10ac1, Sptan1, Ano1, Epb41l2, Gfra3, Krt31, Sh3yl1, Tns1, Rgl3, Bnc2, Sack1h, Marveld1, Tubb3, Snx27, Or4b1c, Meis2, Mia2, Cmtm3, Tcea2,
Fmnl3, Pard6g, Trip6, Aebp1, Eef1d, Rhbdf1, Gnai3, Gipc3, Aire, Adrb3, Vsig4, Ttn, Bend5, Pagr1b, Mark4, Ttc21b, Srsf6, Bmx, Notch3, Vdac1, Camk2g, Rai2, Naa20, Pou6f1, Tceal7,
Cntln, Tnrc18, Bmpr2, Crtap, Ryr3, Cpne2, Prelid3a, Nfatc4, Brwd1, Or2ak4, Pacs2, Tmem98, Eid2b, Trpm8, Ace2, Ston1, Wfs1, Hspb2, Nupr1, Cfap70, Snrpn, Nr2f2, Tpm2, Il22ra1, Esam,
Smn1, Fnbp1, Fbxl2, Chd2, Ppp1r12b, Fpr-rs6, Cep68, Plekhh2, Slc12a4, Socs4, Card19, Dpt, Fkbp10, Dock2, Jazf1, Slc49a4, Dennd5a, Cntrl, Ppp1r14a, Ccdc178, Rab6b, Pclo, Htra1, Cipc, Slc26a10,
Slit1, Zfta, Rtl8b, Pde4d, Hadh, Ndc1, Llph, Ccr3, Ntan1, Rnd2, Bscl2, Clstn2, Adgrb3, Itih5, Vstm4, Crmp1, Slc48a1, Slc29a1, Larp6, Nktr, Copz2, Chgb, Npy2r, Pdgfrb, Dennd4c,
Sobp, Mdk, Galnt6, Pdzrn4, Srp54c, Nrxn2, Or2ak5, Ccdc92, Cenph, Cacnb1, Vamp5, Ugt2a1, Mapk8ip1, Wnt9b, Robo2, Slamf8, Or5h23, Ank2, Fstl1, Pole, Tmem218, Slc2a9, Rtl8a, Slc60a1, Pdgfrl,
Ddhd1, Cetn2, Zfp595, Nkrf

Transcription factor: Tcf7l1 (transcription factor 7 like 1 (T cell specific, HMG box))
